Gene list: Malignant neoplasm of adrenal cortex
Species: Homo sapiens
Database: Enrichr library DisGeNET
Set type: genes associated with a disease
Resource: https://www.disgenet.org

Genes (38):
- ABCB1 (ATP binding cassette subfamily B member 1)
- AKR1B1 (aldo-keto reductase family 1 member B)
- ALB (albumin)
- APC (APC regulator of Wnt signaling pathway)
- BCL2 (BCL2 apoptosis regulator)
- CDKN2A (cyclin dependent kinase inhibitor 2A)
- CITED2 (Cbp/p300 interacting transactivator with ED-rich tail 2)
- CTNNB1 (catenin beta 1)
- ESR1 (estrogen receptor 1)
- GDE1 (glycerophosphodiester phosphodiesterase 1)
- GHRHR (growth hormone releasing hormone receptor)
- GIPR (gastric inhibitory polypeptide receptor)
- GNAI2 (G protein subunit alpha i2)
- GNRH1 (gonadotropin releasing hormone 1)
- IGF1R (insulin like growth factor 1 receptor)
- IGF2 (insulin like growth factor 2)
- INHA (inhibin subunit alpha)
- KRT5 (keratin 5)
- LIN28A (lin-28 RNA binding posttranscriptional regulator A)
- MATR3 (matrin 3)
- MC2R (melanocortin 2 receptor)
- MIR184 (microRNA 184)
- MIR195 (microRNA 195)
- MIR200B (microRNA 200b)
- MIR210 (microRNA 210)
- MIR483 (microRNA 483)
- NGF (nerve growth factor)
- PCLAF (PCNA clamp associated factor)
- PDE11A (phosphodiesterase 11A)
- POMC (proopiomelanocortin)
- PRKAR1A (protein kinase cAMP-dependent type I regulatory subunit alpha)
- PTTG1 (PTTG1 regulator of sister chromatid separation, securin)
- RRM1 (ribonucleotide reductase catalytic subunit M1)
- SST (somatostatin)
- TBC1D9 (TBC1 domain family member 9)
- TNF (tumor necrosis factor)
- TP53 (tumor protein p53)
- TYMS (thymidylate synthetase)
